GO term: positive regulation of appetite
Species: Rattus norvegicus
Database: Gene Ontology annotations
Description: Any process that increases appetite.
Identifier: GO:0032100
Synonyms: up regulation of appetite; up-regulation of appetite; upregulation of appetite
Parent terms: is a positive regulation of response to food; is a regulation of appetite
Aspect: biological process
Evidence codes: IBA biological aspect of ancestor; IDA direct assay; IEA electronic annotation; IMP mutant phenotype; ISO sequence orthology; ISS sequence or structural similarity

Genes annotated directly (6):
- Agrp (agouti related neuropeptide): involved in, IEA; ISO
- Ghrl (ghrelin and obestatin prepropeptide): acts upstream of or within, ISO | involved in, IDA PMID:11196643; IMP PMID:15994217; ISS; IBA; 1 more
- Ghsr (growth hormone secretagogue receptor): involved in, ISS; IEA; ISO
- Npy (neuropeptide Y): involved in, IDA PMID:9590691
- Oprm1 (opioid receptor, mu 1): involved in, IMP PMID:18805404
- Or4m1 (olfactory receptor family 4 subfamily M member 1): involved in, IEA; ISO

Shown not to apply (1):
- Ghrl : acts upstream of or within, ISO
